Phenotype: abnormal maintenance of protein location at cell tip during vegetative growth
Species: Schizosaccharomyces pombe
Database: PomBase single-locus phenotype annotations
Description: A cell phenotype observed in the vegetative growth phase of the life cycle in which a protein is localized to one or both cell tip(s), but then remains there for a longer or shorter time than normal.
Identifier: FYPO:0005464
Synonyms: abnormal maintenance of protein localization at cell tip during vegetative growth; abnormal maintenance of protein location at cell end during vegetative growth; unstable protein localisation to cell tip during vegetative growth; unstable protein localization to cell tip during vegetative growth
Parent terms: is a abnormal protein localization to cell tip during vegetative growth
Child terms with annotated genes: abnormal maintenance of protein location at growing cell tip (2); decreased maintenance of protein location in cell cortex of cell tip (3)

Genes whose perturbation gives this phenotype (2):
- tea1 (cell end marker Tea1): tea1delta (deletion, microscopy) PMID:12894167
- tip1 (CLIP170 family protein Tip1): tip1delta (deletion, microscopy) PMID:11007487

Further genes annotated to more specific terms (5):
mas5, mod5, rgf1, ssa2, tea4
